GO term: D-serine transmembrane transport
Species: Macaca mulatta
Database: Gene Ontology annotations
Description: The process in which of D-serine, the D-enantiomer of 2-amino-3-hydroxypropanoic acid is transported across a lipid bilayer, from one side of a membrane to the other, by means of some agent such as a transporter or pore.
Identifier: GO:0042942
Parent terms: is a amino acid transmembrane transport; is a serine transport; is a D-amino acid transport; is a carboxylic acid transmembrane transport
Aspect: biological process
Evidence codes: IBA biological aspect of ancestor

Genes annotated directly (1):
- SLC7A10 (solute carrier family 7 member 10): involved in, IBA
